Organism: Homo sapiens
Source: Harmonizome dataset HPO Gene-Disease Associations
Set type: phenotype
Association: gene-phenotype associations by mapping disease genes to disease phenotypes
Measurement: association by data aggregation

Genes (23):
- ABCB11 (ATP binding cassette subfamily B member 11)
- ABCB4 (ATP binding cassette subfamily B member 4)
- ABCG8 (ATP binding cassette subfamily G member 8)
- AIRE (autoimmune regulator)
- ALAS2 (5'-aminolevulinate synthase 2)
- ALDOA (aldolase, fructose-bisphosphate A)
- ANK1 (ankyrin 1)
- BLVRA (biliverdin reductase A)
- BPGM (bisphosphoglycerate mutase)
- CYP27A1 (cytochrome P450 family 27 subfamily A member 1)
- DMPK (DM1 protein kinase)
- FECH (ferrochelatase)
- GPI (glucose-6-phosphate isomerase)
- HBB (hemoglobin subunit beta)
- HK1 (hexokinase 1)
- PEX19 (peroxisomal biogenesis factor 19)
- PFKM (phosphofructokinase, muscle)
- PIEZO1 (piezo type mechanosensitive ion channel component 1 (Er blood group))
- PKLR (pyruvate kinase L/R)
- SEC23B (SEC23 homolog B, COPII component)
- TBX1 (T-box transcription factor 1)
- TPI1 (triosephosphate isomerase 1)
- UROS (uroporphyrinogen III synthase)

Gene set: cholelithiasis
Presence or formation of GALLSTONES in the BILIARY TRACT, usually in the gallbladder (CHOLECYSTOLITHIASIS) or the common bile duct (CHOLEDOCHOLITHIASIS). (Experimental Factor Ontology, EFO_0004799)
Link: http://compbio.charite.de/hpoweb/showterm?id=HP:0001081
